Organism: Homo sapiens
Source: MSigDB 2026.2.Hs, GO biological process

Members (8):
CASP8, E2F7, E2F8, EOMES, GCM1, HAND1, PLK4, SOX15

Gene list: GOBP_CELL_DIFFERENTIATION_INVOLVED_IN_EMBRYONIC_PLACENTA_DEVELOPMENT
cell differentiation involved in embryonic placenta development
Exact source: GO:0060706
